PMC5366789 F1
Homo sapiens, Enrichr library PFOCR Pathways 2023

Study: PMC5366789
Set type: genes read from a pathway figure of a published paper
Resource: https://pfocr.wikipathways.org/

Genes (9):
- TRAF3 (TNF receptor associated factor 3)
- RELB (RELB proto-oncogene, NF-kB subunit)
- TRAF2 (TNF receptor associated factor 2)
- CD40 (CD40 molecule)
- SMAD3 (SMAD family member 3)
- CD86 (CD86 molecule)
- TRAF6 (TNF receptor associated factor 6)
- SMAD2 (SMAD family member 2)
- SMAD4 (SMAD family member 4)
